# viral budding

Organism: Xenopus tropicalis
Source: Gene Ontology annotations
Aspect: biological process
Evidence codes: IBA biological aspect of ancestor

A viral process by which enveloped viruses acquire a host-derived membrane enriched in viral proteins to form their external envelope. The process starts when nucleocapsids, assembled or in the process of being built, induce formation of a membrane curvature in the host plasma or organelle membrane and wrap up in the forming bud. The process ends when the bud is eventually pinched off by membrane scission to release the enveloped particle into the lumenal or extracellular space.

Genes annotated directly (1):
- mvb12a (multivesicular body subunit 12A): involved in, IBA

Further genes annotated to more specific terms (1):
vps37b

Identifier: GO:0046755
Parent terms: is a viral process; part of virion assembly
Child terms with annotated genes: viral budding via host ESCRT complex (1)
